GO term: Atg12 transferase activity
Species: Homo sapiens
Database: Gene Ontology annotations
Description: Catalysis of the transfer of ATG12 from one protein to another via the reaction X-ATG12 + Y = Y-ATG12 + X, where both X-ATG12 and Y-ATG12 are covalent linkages.
Identifier: GO:0019777
Parent terms: is a ubiquitin-like protein transferase activity
Child terms with annotated genes: Atg12 conjugating enzyme activity (1)
Aspect: molecular function
Evidence codes: IEA electronic annotation; ISS sequence or structural similarity

Genes annotated directly (2):
- ATG10 (autophagy related 10): enables, ISS PMID:20723759
- ATG3 (autophagy related 3): enables, ISS; IEA
